Organism: Homo sapiens
Source: Enrichr library Enrichr Users Contributed Lists 2020
Set type: gene lists contributed by users
Resource: https://maayanlab.cloud/Enrichr

Genes (332):
ABCA8, ABCG2, ACSL6, ADAMDEC1, ADCY2, ADGRG7, ADH1A, ADH1B, ADH1C, ALDH4A1, ALPG, ALPI, ALPP, AMPD1, ANK2, ANPEP, AOC3, AP1S3, AQP1, AQP8, ARG2, ART3, ASCL2, ASPA, ATP11A,
ATP1A2, BCHE, BEST2, BMP3, BMP5, BRINP3, C7, CA1, CA2, CA4, CA7, CACNA1C, CADPS, CCL15, CCL19, CCL20, CCL21, CCL23, CCL5, CCL8, CCNO, CD36, CD37, CD44, CDA,
CDC45, CDH19, CDH3, CDKL1, CDKN2A, CDKN2B, CEACAM21, CEMIP, CEP55, CES2, CFH, CFHR1, CFHR2, CHAD, CHGA, CHGB, CHI3L1, CHP2, CHRDL1, CHRM3, CHRNA1, CLDN1, CLDN8, CMAHP, CNN1,
CNNM2, CP, CPB1, CPM, CR2, CRIPTO, CRIPTO3, CXCL1, CXCL11, CXCL12, CXCL13, CXCL2, CXCL3, CYBRD1, DEFA5, DENND5B, DPEP1, DPP4, DPT, DPYD, DSC3, DSG3, DSG4, DUSP1, DUSP4,
EDIL3, EDN3, EFEMP1, EPB41L3, EPHA3, EPHA7, ETV4, EXOSC7, F13A1, FABP4, FABP6, FAIM2, FAM107A, FAM13C, FBLN1, FEV, FGF9, FMN2, FN1, FXYD1, GABRP, GCG, GCNT2, GHR, GINS4,
GPM6B, GPNMB, GPSM2, GPX3, GREM1, GRM8, GUCA2A, GUCA2B, GULP1, HAPLN1, HPGD, HSD17B2, HSD3B1, HSD3B2, HYAL1, IFIT1, IFIT1B, IGF1, IGFBP2, IGFBP3, IGHM, IGKC, IGLC7, IL13RA2, IL1R2,
IL33, IL6R, INSM1, KCTD12, KIF5C, KLK10, KLK11, KNG1, KRT6A, KRT6B, KRT6C, L1CAM, LCN15, LCN2, LGALS2, LGI1, LGR5, LMOD1, LPAR1, LPL, LRP8, LRRN2, LY6G6F, LZTS3, MALL,
MCOLN2, MEIS1, MEOX2, MEP1A, MFAP4, MFAP5, MMP1, MMP10, MMP3, MMP7, MS4A1, MST1, MST1L, MSX1, MSX2, MT1X, MT2A, MUC5AC, MYCN, MYH11, MYLK, NAALADL1, NAP1L3, NCF1, NCF1B,
NCF1C, NDN, NEGR1, NEUROD1, NFE2L3, NKD1, NKX2-3, NMU, NPY, NQO1, NR3C1, NR5A2, OLFM4, PCK1, PDE2A, PDE3A, PDE6A, PDZK1, PDZK1P1, PF4, PF4V1, PHLDA1, PHLPP2, PIK3CG, PLEKHS1,
PLP1, PMCH, PMCHL1, PMCHL2, PML, PNLIPRP2, POSTN, PPBP, PRKCB, PTN, PTP4A3, PTPRR, PYY, PYY3, QPCT, QTGAL, RAB3B, REG1A, REG1B, REG3A, REG3G, REG4, REN, RFX6, RRM2,
RRP12, RSPO2, RTN1, RUNDC3B, S100A2, SCD, SCG2, SCGN, SCN9A, SCNN1B, SECTM1, SEMA3F, SERPINA3, SERPINB5, SETBP1, SFRP1, SI, SLC15A1, SLC16A4, SLC17A4, SLC22A3, SLC22A4, SLC25A34, SLC26A2, SLC26A3,
SLC4A4, SLC4A8, SLC6A6, SLC7A5, SLCO1B1, SLCO1B3, SLCO1B7, SNAP25, SNTB1, SPARCL1, SPIB, SPINK2, SPINK4, SPINK5, SPON1, SRPX2, SST, STC2, STMN2, TACSTD2, TBC1D9, TEAD4, TGFBI, TLR4, TMEM171,
TMEM265, TMEM37, TMEM72, TNFRSF10A, TNFRSF10B, TNFRSF10C, TNFRSF10D, TNFRSF17, TNXA, TNXB, TPH1, TRAF3IP3, TRAIP, TRIM29, TSPAN7, TTC9, TTR, TUSC3, UGT2B10, UGT2B11, UGT2B15, UGT2B17, UGT2B28, UGT2B4, UGT2B7,
UNC5C, VIP, VSNL1, VSTM2A, WASF3, YME1L1, ZG16

Gene list: Coloncancer(Up+Down)
